Phenotype: Pain
Organism: Homo sapiens
Source: Human Phenotype Ontology gene annotations
Further genes annotated only to more specific terms: 799
An unpleasant sensory and emotional experience associated with actual or potential tissue damage, or described in terms of such damage.
Identifier: HP:0012531
Parent terms: is a Constitutional symptom
Child terms with annotated genes: Abdominal pain (358); Bone pain (90); Arthralgia (203); Myalgia (196); Back pain (82); Costochondral pain (1); Limb pain (67); Chronic pain (14); Allodynia (5); Flank pain (15); Shoulder pain (7); Hip pain (13); Groin pain (2); Erythromelalgia (10); Episodic pain (40); Tendon pain (2); Pharyngalgia (3); Neuralgia (13); Jaw pain (2); Pain in head and neck region (47); Dysmenorrhea (14); Chest pain (144); Mandibular pain (3); Epigastric pain (12); Anal pain (1)

Genes with this phenotype in their diseases (98):
- AAGAB (alpha and gamma adaptin binding protein): Punctate palmoplantar keratoderma type 1 (ORPHA:79501, occasional)
- ABCA12 (ATP binding cassette subfamily A member 12): Lamellar ichthyosis (ORPHA:313, occasional)
- ACADVL (acyl-CoA dehydrogenase very long chain): Very long chain acyl-CoA dehydrogenase deficiency (ORPHA:26793, very rare)
- ALOX12B (arachidonate 12-lipoxygenase, 12R type): Lamellar ichthyosis (ORPHA:313, occasional)
- ALOXE3 (arachidonate epidermal lipoxygenase 3): Lamellar ichthyosis (ORPHA:313, occasional)
- ANG (angiogenin): Amyotrophic lateral sclerosis (ORPHA:803, frequent)
- ANXA11 (annexin A11): Amyotrophic lateral sclerosis (ORPHA:803, frequent)
- AP1S3 (adaptor related protein complex 1 subunit sigma 3): Generalized pustular psoriasis (ORPHA:247353, very frequent)
- ASPRV1 (aspartic peptidase retroviral like 1): Lamellar ichthyosis (ORPHA:313, occasional)
- ATXN2 (ataxin 2): Amyotrophic lateral sclerosis (ORPHA:803, frequent)
- CACNA1S (calcium voltage-gated channel subunit alpha1 S): Hypokalemic periodic paralysis (ORPHA:681, occasional)
- CARS2 (cysteinyl-tRNA synthetase 2, mitochondrial): Combined oxidative phosphorylation defect type 27 (ORPHA:477774, occasional)
- CAT (catalase): Acatalasemia (ORPHA:926, very rare)
- CCNF (cyclin F): Amyotrophic lateral sclerosis (ORPHA:803, frequent)
- CFAP410 (cilia and flagella associated protein 410): Amyotrophic lateral sclerosis (ORPHA:803, frequent)
- CHCHD10 (coiled-coil-helix-coiled-coil-helix domain containing 10): Amyotrophic lateral sclerosis (ORPHA:803, frequent)
- CHEK2 (checkpoint kinase 2): Osteosarcoma (ORPHA:668, frequent)
- CHMP2B (charged multivesicular body protein 2B): Amyotrophic lateral sclerosis (ORPHA:803, frequent)
- COL14A1 (collagen type XIV alpha 1 chain): Punctate palmoplantar keratoderma type 1 (ORPHA:79501, occasional)
- COL1A1 (collagen type I alpha 1 chain): Dermatofibrosarcoma protuberans (ORPHA:31112, occasional)
- COQ6 (coenzyme Q6, monooxygenase): Full schwannomatosis (ORPHA:93921, frequent)
- COQ7 (coenzyme Q7, hydroxylase): primary coenzyme Q10 deficiency 8 (OMIM:616733)
- CYP4F22 (cytochrome P450 family 4 subfamily F member 22): Lamellar ichthyosis (ORPHA:313, occasional)
- DAO (D-amino acid oxidase): Amyotrophic lateral sclerosis (ORPHA:803, frequent)
- DCTN1 (dynactin subunit 1): Amyotrophic lateral sclerosis (ORPHA:803, frequent)
- DEPDC5 (DEP domain containing 5, GATOR1 subcomplex subunit): Familial focal epilepsy with variable foci (ORPHA:98820, occasional)
- ERBB4 (erb-b2 receptor tyrosine kinase 4): Amyotrophic lateral sclerosis (ORPHA:803, frequent)
- EXT1 (exostosin glycosyltransferase 1): Multiple osteochondromas (ORPHA:321, frequent)
- EXT2 (exostosin glycosyltransferase 2): Multiple osteochondromas (ORPHA:321, frequent)
- FDXR (ferredoxin reductase): multiple mitochondrial dysfunctions syndrome 9B (OMIM:620887, 2/3)
- FERMT3 (FERM domain containing kindlin 3): leukocyte adhesion deficiency 3 (OMIM:612840)
- FIG4 (FIG4 phosphoinositide 5-phosphatase): Amyotrophic lateral sclerosis (ORPHA:803, frequent)
- FOXE1 (forkhead box E1): Familial papillary or follicular thyroid carcinoma (ORPHA:319487, occasional)
- FUS (FUS DNA/RNA binding protein): Amyotrophic lateral sclerosis (ORPHA:803, frequent)
- GLE1 (GLE1 RNA export mediator): Amyotrophic lateral sclerosis (ORPHA:803, frequent)
- GLT8D1 (glycosyltransferase 8 domain containing 1): Amyotrophic lateral sclerosis (ORPHA:803, frequent)
- GNA14 (G protein subunit alpha 14): Kaposiform hemangioendothelioma (ORPHA:2122, frequent); Tufted angioma (ORPHA:1063, occasional)
- HABP2 (hyaluronan binding protein 2): Familial papillary or follicular thyroid carcinoma (ORPHA:319487, occasional)
- HARS1 (histidyl-tRNA synthetase 1): Autosomal dominant Charcot-Marie-Tooth disease type 2W (ORPHA:488333, occasional)
- HBB (hemoglobin subunit beta): Sickle cell anemia (ORPHA:232, very frequent)
- HNRNPA1 (heterogeneous nuclear ribonucleoprotein A1): Amyotrophic lateral sclerosis (ORPHA:803, frequent)
- HOGA1 (4-hydroxy-2-oxoglutarate aldolase 1): Primary hyperoxaluria type 3 (ORPHA:93600, very frequent)
- IL36RN (interleukin 36 receptor antagonist): Generalized pustular psoriasis (ORPHA:247353, very frequent)
- KCNE3 (potassium voltage-gated channel subfamily E regulatory subunit 3): Hypokalemic periodic paralysis (ORPHA:681, occasional)
- KDM6B (lysine demethylase 6B): neurodevelopmental disorder with coarse facies and mild distal skeletal abnormalities (OMIM:618505, 1/1)
- KY (kyphoscoliosis peptidase): Kyphoscoliosis-lateral tongue atrophy-hereditary spastic paraplegia syndrome (ORPHA:496689, frequent)
- LIPN (lipase family member N): Lamellar ichthyosis (ORPHA:313, occasional)
- LRP1 (LDL receptor related protein 1): Atrophoderma vermiculata (ORPHA:79100, occasional)
- LRP12 (LDL receptor related protein 12): Amyotrophic lateral sclerosis (ORPHA:803, frequent)
- LRRC7 (leucine rich repeat containing 7): autosomal dominant intellectual developmental disorder 77 (OMIM:621415, 1/1)
- LZTR1 (leucine zipper like post translational regulator 1): Full schwannomatosis (ORPHA:93921, frequent)
- MATR3 (matrin 3): Amyotrophic lateral sclerosis (ORPHA:803, frequent)
- MEFV (MEFV innate immunity regulator, pyrin): Sweet syndrome (ORPHA:3243, very frequent)
- MFN2 (mitofusin 2): Charcot-Marie-Tooth disease type 2A2 (OMIM:609260)
- MINPP1 (multiple inositol-polyphosphate phosphatase 1): Familial papillary or follicular thyroid carcinoma (ORPHA:319487, occasional)
- MME (membrane metalloendopeptidase): Spinocerebellar ataxia type 43 (ORPHA:497764, frequent)
- NEFH (neurofilament heavy chain): Amyotrophic lateral sclerosis (ORPHA:803, frequent)
- NEK1 (NIMA related kinase 1): Amyotrophic lateral sclerosis (ORPHA:803, frequent)
- NF1 (neurofibromin 1): 17q11 microdeletion syndrome (ORPHA:97685, occasional)
- NF2 (NF2, moesin-ezrin-radixin like (MERLIN) tumor suppressor): Full schwannomatosis (ORPHA:93921, frequent)
- NGLY1 (N-glycanase 1): congenital disorder of deglycosylation 1 (OMIM:615273)
- NIPAL4 (NIPA like domain containing 4): Lamellar ichthyosis (ORPHA:313, occasional)
- NPRL2 (NPR2 like, GATOR1 complex subunit): Familial focal epilepsy with variable foci (ORPHA:98820, occasional)
- NPRL3 (NPR3 like, GATOR1 complex subunit): Familial focal epilepsy with variable foci (ORPHA:98820, occasional)
- OPA3 (outer mitochondrial membrane lipid metabolism regulator OPA3): Autosomal dominant optic atrophy and cataract (ORPHA:67036, frequent)
- OPTN (optineurin): Amyotrophic lateral sclerosis (ORPHA:803, frequent)
- PABPN1 (poly(A) binding protein nuclear 1): Oculopharyngeal muscular dystrophy (ORPHA:270, frequent)
- PDGFB (platelet derived growth factor subunit B): Dermatofibrosarcoma protuberans (ORPHA:31112, occasional)
- PFN1 (profilin 1): Amyotrophic lateral sclerosis (ORPHA:803, frequent)
- PIK3CA (phosphatidylinositol-4,5-bisphosphate 3-kinase catalytic subunit alpha): CLOVES syndrome (ORPHA:140944, occasional)
- PRPH (peripherin): Amyotrophic lateral sclerosis (ORPHA:803, frequent)
- PTPN6 (protein tyrosine phosphatase non-receptor type 6): Sweet syndrome (ORPHA:3243, very frequent)
- RASA1 (RAS p21 protein activator 1): Parkes Weber syndrome (ORPHA:90307, occasional)
- RB1 (RB transcriptional corepressor 1): Osteosarcoma (ORPHA:668, frequent)
- REEP2 (receptor accessory protein 2): Autosomal spastic paraplegia type 72 (ORPHA:401849, occasional)
- RNU4-2 (RNA, U4 small nuclear 2): neurodevelopmental disorder with hypotonia, brain anomalies, distinctive facies, and absent language (OMIM:620851, 1/49)
- SCN11A (sodium voltage-gated channel alpha subunit 11): familial episodic pain syndrome with predominantly lower limb involvement (OMIM:615552)
- SCN3A (sodium voltage-gated channel alpha subunit 3): Familial focal epilepsy with variable foci (ORPHA:98820, occasional)
- SCN4A (sodium voltage-gated channel alpha subunit 4): Hypokalemic periodic paralysis (ORPHA:681, occasional)
- SCN9A (sodium voltage-gated channel alpha subunit 9): primary erythermalgia (OMIM:133020)
- SDR9C7 (short chain dehydrogenase/reductase family 9C member 7): Lamellar ichthyosis (ORPHA:313, occasional)
- SMARCB1 (SWI/SNF related BAF chromatin remodeling complex subunit B1): Full schwannomatosis (ORPHA:93921, frequent)
- SOD1 (superoxide dismutase 1): Amyotrophic lateral sclerosis (ORPHA:803, frequent)
- SQSTM1 (sequestosome 1): Amyotrophic lateral sclerosis (ORPHA:803, frequent)
- SULT2B1 (sulfotransferase family 2B member 1): Lamellar ichthyosis (ORPHA:313, occasional)
- TAF15 (TATA-box binding protein associated factor 15): Amyotrophic lateral sclerosis (ORPHA:803, frequent)
- TARDBP (TAR DNA binding protein): Amyotrophic lateral sclerosis (ORPHA:803, frequent)
- TBK1 (TANK binding kinase 1): Amyotrophic lateral sclerosis (ORPHA:803, frequent)
- TGM1 (transglutaminase 1): Lamellar ichthyosis (ORPHA:313, occasional)
- TM2D3 (TM2 domain containing 3): neurocardiorenal malformation syndrome (OMIM:621379, 1/1)
- TP53 (tumor protein p53): Osteosarcoma (ORPHA:668, frequent)
- TREM2 (triggering receptor expressed on myeloid cells 2): Amyotrophic lateral sclerosis (ORPHA:803, frequent)
- UBQLN2 (ubiquilin 2): Amyotrophic lateral sclerosis (ORPHA:803, frequent)
- UNC13A (unc-13 homolog A): Amyotrophic lateral sclerosis (ORPHA:803, frequent)
- VAPB (VAMP associated protein B and C): Amyotrophic lateral sclerosis (ORPHA:803, frequent)
- VCP (valosin containing protein): Amyotrophic lateral sclerosis (ORPHA:803, frequent)
- ZFTA (zinc finger translocation associated): Ependymoma (ORPHA:251636, frequent)
- ZMYM3 (zinc finger MYM-type containing 3): intellectual developmental disorder, X-linked 112 (OMIM:301111, 1/1)
